Ionocytes
Homo sapiens, PanglaoDB

Organ: Lungs
Germ layer: Mesoderm

Canonical markers (8):
ASCL3, CFTR, CLCNKB, FOXI1, FOXN4, KCNMA1, SLC12A2, TFCP2L1

Other markers (3):
SLC9A4 SCGB1A1 SLC9A7
